TTYH3
Homo sapiens, Harmonizome dataset Pathway Commons Protein-Protein Interactions

tweety family member 3. This gene encodes a member of the tweety family of proteins. Members of this family function as chloride anion channels. The encoded protein functions as a calcium(2+)-activated large conductance chloride(-) channel. [provided by RefSeq, Jul 2008] (NCBI Entrez Gene Database, 80727)

Link: http://www.ncbi.nlm.nih.gov/gene/80727
Set type: interacting protein
Association: protein-protein associations from low-throughput or high-throughput protein-protein interaction data
Measurement: association by data aggregation

Genes (7):
NEDD4, LYN, NEDD4L, TTYH2, MAPK3, ELAVL1, UBC
